Organism: Mus musculus
Source: miEAA, GO Annotations indirect mature

microRNAs (2):
- mmu-miR-340-5p
- mmu-miR-181a-5p

microRNA set: prenylcysteine oxidase activity (GO:0001735)
